Phenotype: Alveolar process hypoplasia
Species: Homo sapiens
Database: Human Phenotype Ontology gene annotations
Description: Underdevelopment of the alveolar process (also known as alveolar bone).
Identifier: HP:0006329
Synonyms: Decreased size of alveolar process of jaw; Decreased size of alveolar ridge; Hypoplasia of alveolar ridge; Hypoplastic alveolar bone; Small alveolar process of jaw; Small alveolar ridge
Parent terms: is a Abnormal alveolar ridge morphology

Genes with this phenotype in their diseases (1):
- KIF7 (kinesin family member 7): acrocallosal syndrome (OMIM:200990, 1/59)
